# positive regulation of skeletal muscle contraction by regulation of release of sequestered calcium ion

Organism: Mus musculus
Source: Gene Ontology annotations
Aspect: biological process
Evidence codes: IEA electronic annotation; ISO sequence orthology

Any process that activates, maintains or increases the frequency, rate or extent of skeletal muscle contraction via the regulation of the release of sequestered calcium ion by sarcoplasmic reticulum into cytosol. The sarcoplasmic reticulum is the endoplasmic reticulum of striated muscle, specialised for the sequestration of calcium ions that are released upon receipt of a signal relayed by the T tubules from the neuromuscular junction.

Genes annotated directly (1):
- Gsto1 (glutathione S-transferase omega 1): involved in, IEA; ISO

Identifier: GO:0014810
Parent terms: is a regulation of skeletal muscle contraction by regulation of release of sequestered calcium ion; is a positive regulation of striated muscle contraction
